Relations of Homo sapiens PIM2 in MSigDB transcription factor motif sets, through Pathway Commons

PIM2 has its expression controlled by AR; BPTF; FOXO4; GATA4; HNF1A; JUN; LEF1; LMO2; MEIS1; MYOD1; PAX4; POU2F1; SP1; STAT6; TCF3; ZEB1.